# aminoacyl-tRNA ligase activity

Organism: Escherichia coli K-12
Source: Gene Ontology annotations
Aspect: molecular function
Evidence codes: IDA direct assay; IEA electronic annotation

Catalysis of the formation of aminoacyl-tRNA from ATP, amino acid, and tRNA with the release of diphosphate and AMP.

Genes annotated directly (2):
- thrS (threonine--tRNA ligase): enables, IDA PMID:330505; IEA
- cysS (cysteine--tRNA ligase): enables, IDA PMID:12662918; IEA

Genes annotated directly: enables, IEA (19):
alaS, argS, asnS, aspS, epmA, glnS, gltX, gluQ, ileS, leuS, lysS, lysU, metG, pheS, proS, serS, trpS, tyrS, valS

Further genes annotated to more specific terms (4):
- glyQ (glycine--tRNA ligase subunit alpha)
- hisS (histidine--tRNA ligase)
- glyS (glycine--tRNA ligase)
- pheT (phenylalanine--tRNA ligase subunit beta)

Identifier: GO:0004812
Synonyms: aminoacyl-tRNA synthetase activity
Parent terms: is a ligase activity, forming carbon-oxygen bonds; is a catalytic activity, acting on a tRNA
Child terms with annotated genes: alanine-tRNA ligase activity (1); arginine-tRNA ligase activity (2); aspartate-tRNA ligase activity (1); asparagine-tRNA ligase activity (1); cysteine-tRNA ligase activity (1); glutamate-tRNA ligase activity (2); glutamine-tRNA ligase activity (1); glycine-tRNA ligase activity (2); histidine-tRNA ligase activity (1); isoleucine-tRNA ligase activity (1); leucine-tRNA ligase activity (1); lysine-tRNA ligase activity (3); methionine-tRNA ligase activity (1); phenylalanine-tRNA ligase activity (2); proline-tRNA ligase activity (1); serine-tRNA ligase activity (1); threonine-tRNA ligase activity (1); tryptophan-tRNA ligase activity (1); tyrosine-tRNA ligase activity (1); valine-tRNA ligase activity (1)
